Organism: Homo sapiens
Source: ChEA3 tissue library, urinary
Content: genes co-expressed with the factor in samples of this tissue

Co-expressed genes (300):
PDE1A SLC60A1 GABRA2 SEMA6D MUC15 CYFIP2 CASR F8 EGF PPARGC1A KAT2B SEC62 LIFR PKP4 BTLA NR3C2 ESRRG TFAP2B TAPT1 IVNS1ABP PTCHD3 COBLL1 DNM3 SNRK TRIM2
SOSTDC1 IGHD3-10 RANBP3L KCNJ5 TXLNB PLSCR4 MAN1A1 GOLGA6L7 MTMR10 MRC1 ITPR1 RP11-421H10.2 STAB2 ATP1A1 IGHVII-46-1 RNF150 RSBN1 PRKAA2 RP11-26C10.1 SIM1 CLEC4G IGLVI-70 PRDM16 ESRRB PKHD1L1
RP3-433G13.1 SPIC BANK1 LEPR SACM1L SLC12A1 ACADL GRM1 TRAJ59 MS4A1 ST6GAL1 UBE2V1P12 MEF2A LPL GVINP1 PTGER3 DUX4L12 PTPN4 IGLVI-68 NPY1R IL5RA PIK3CA TIMD4 HSPA2 CUL3
TIMP3 ATF2 CPEB4 CPEB3 AC011242.5 CLCNKA CCR2 DDIT4L CD180 TEK RP11-428G5.4 ARRDC3 SMARCA2 PDE8B ABCD2 C1DP5 UBR3 OR2L8 VAMP4 LRRC55 FBXO11 IGKV2D-38 AC097533.1 TMEM167AP1 FLT3
PPP1R1A SLC38A11 CLEC4M TRAJ46 CRBN USP24 PHYHIPL RP3-437C15.1 LGI2 IGHV3-41 NTS VPS54 TRPC6 PAX5 RNF212 FLRT2 PKD2 PMP2 GPR174 AF238378.7 IGLV7-46 IGLV4-60 RP4-655C5.7 CDC42P6 MBNL1
SSX5 CD40LG FAM216B TEDDM2P RCVRN KCNJ10 MTND5P5 ZMYND11 RAPGEF4 KB-288A10.19 CD209 HIPK1 EPC2 SEC63P1 ADPRH MST1L HSP90AA5P ATP1B1 AC013264.1 MARCO ZEB2P1 NEXMIF RAP1GAP PDCD6IPP1 TLK1
AQP4 NFIA TNFRSF13B FAM133DP RP11-673E1.3 RP11-457K10.2 RP11-548K12.1 SSX7 CLASP1 AC096921.2 LZTFL1 IGHV3-73 PRKAR1AP1 WNK4 PREPL SSX13P AKR1B10P2 SPATA2P1 TSBP1 KCNJ1 CDC42BPA OSBPL9 C10orf53 ARHGAP24 ZBTB20
PLCL1 MEF2C PEBP1P3 CAPN6 CTBS RP11-157L3.11 DHFR2 GALNT18 FAM180B KIDINS220 RELN BHLHE22 RP11-142C4.5 PPM1A PXK JCHAIN RP11-52I18.1 CYLC2 NUDT4 RCOR3 MICU3 PRKCB OR7E162P CD5L AIF1L
RP11-275F13.3 RPL7P11 DRC5 RP4-682C21.2 TRBV7-5 C12orf42 PTPRB NCOA1 TXNIP RGPD1 NXPE4 CTSO THAP12P9 AMIGO1 CREBRF MFAP3L RP11-177C12.4 AFTPH TLR4 POGLUT2P1 IGKV2-29 KANSL1L UTRN TSPAN8 RP4-592A1.2
HERC2P3 CADPS2 DIPK1C TNRC6C THRA TLR5 CNOT6L AC012066.1 SLC25A12 ARL15 ATP8A1 RP11-327P2.7 CTB-133G6.1 RP11-512F24.1 TRAJ6 GAB1 IRF8 ATP5MC2P3 RP11-766F14.2 MGAT4A CTD-2007N20.1 MBNL2 RP1-130L23.1 CR2 BMPR1B
CH25H USP9YP21 RP11-668G10.2 GRIA1 PSMD8P1 BEND5 KRT26 GPX6 ADGRF3 CH17-212P11.5 SUSD4 ANKRD44 GPR21 FAM120C CDY20P RP11-16E23.4 KALRN FNDC9 RS1 SVOPL AL138479.3 SSX2B NTN4 RP11-444B24.2 SOX5
HSPB7 CTD-2179L22.1 HSPA8P16 RP11-91J3.1 LURAP1 UBE2D3P2 C10orf71 OR7A17 MMRN1 TCF4 BCL2 FMO6P CCDC160 UGT8 FBXO8 POLR2MP1 AL596220.1 HERC1 OR13C2 SLC31A1P1 WWP1P1 STAG1 SNRPBP1 RP11-181C21.4 MAGI3

Transcription factor: PROX1 (prospero homeobox 1)
